TFAP2A (transcription factor AP-2 alpha)
Homo sapiens, TransmiR v3, literature

Activated microRNAs (10):
- hsa-mir-125a: HUVEC, ChIP; PMID 36469904
- hsa-mir-126: PMID 26434590
- hsa-mir-17: PMID 24068957
- hsa-mir-18a: feedback loop; PMID 24068957
- hsa-mir-19a: PMID 24068957
- hsa-mir-19b-1: PMID 24068957
- hsa-mir-20a: PMID 24068957
- hsa-mir-214: feedback loop; PMID 23667173
- hsa-mir-92a-1: PMID 24068957
- hsa-mir-944: PMID 26202967

Repressed microRNAs (2):
- hsa-mir-124-1: HEK293A;Human vascular smooth muscle cells, ChIP; PMID 29502204
- hsa-mir-638: PMID 25650662
